Gene list: oocyte stage IV
Species: Danio rerio
Database: FishEnrichr library Phenotype GeneRIF Predicted zscore
Set type: genes predicted for the term from their co-expression with genes already linked to it

Genes (76):
aldh1a2, dazl, mid1ip1l, kif17, dzip1l, odad3, cdkl1, racgap1, amh, cyp11a1.2, slc25a25a, bmp2a, ehd1b, plk1, mylipa, tmem67, ruvbl2, fn1a, buc, cc2d2a, esr2a, caprin2, bhlha15, prok2, dnd1,
casp2, mmp14a, col10a1a, ddc, bmp15, elavl2, mustn1a, entpd5a, gsdf, cyp11a1.1, mmp14b, rnf213a, piwil1, fosab, slc2a10, sass6, pgr, pitpnaa, drc4, ttll3, zar1, dnaaf4, brca2, aspm, daw1,
dmrt1, fev, bbip1, ccl25b, zp2.5, cfap298, ift56, cxcl18b, pdx1, cfap53, jmjd6, mmp9, cetn4, kif11, fdx1b, cep72, sycp1, top2a, cftr, ift88, hmmr, ahi1, nusap1, foxj1a, stk36,
irag2
